Gene set: Abnormal Basal Ganglion Morphology MP:0006007
Species: Mus musculus
Database: Enrichr library MGI Mammalian Phenotype Level 4 2024
Set type: genes associated with a phenotype
Resource: http://www.informatics.jax.org/

Genes (18):
Tuba1a, Slc20a2, Zic3, Zic5, Cln3, Tubb2b, Htra2, Chmp1a, Shank3, Id4, Ocln, Rfx4, Tubb3, Ppargc1a, Bbs4, Lhx2, Bbs2, Tmem67
